Organism: Homo sapiens
Source: Harmonizome dataset TargetScan Predicted Nonconserved microRNA Targets
Set type: microRNA
Association: target gene-microRNA associations predicted using nonconserved miRNA seed sequences
Measurement: association by computational motif search

Genes (297):
SNAPC1 ABCA9 NRXN1 DPPA4 RTL9 ARHGEF7 ST20 TCTN2 RNASE4 CRPPA GJB2 SMC4 BCL2A1 TET3 SNRNP40 DLGAP2 DMAC2 TTC22 PIK3IP1 ABCB5 ETFBKMT SEM1 GPR34 HDAC9 TAS2R13
ZBTB18 PZP DHODH NKAPD1 ZNF571 KRT76 FUNDC2 SERPINB5 WAS ADH5 GPC6 KIF3A RBM44 GBX2 C7orf57 PIWIL1 KRT38 THNSL1 IP6K3 AHCTF1 HADHB TGM2 GUCY1B1 KRTAP19-3 ABCG2
RFX4 ZKSCAN7 EFEMP1 ZNF641 MAP2K5 PCDHB4 ZNF33A UGT2A3 PTP4A2 WDR12 ABCC12 KLRC3 DTL THAP6 ADAMTS3 GBP6 PLPP6 TCEA3 WWC1 CEP162 SOS2 VCP PALS1 TRMT1L DCBLD1
SATB2 MSL3 TPM1 MPPE1 ISCA1 BTNL3 VIT PRSS1 TRIT1 TADA1 CELF4 ETF1 MMRN1 NUDT4 ZFYVE16 WDFY1 MMUT FAM13C GCLC HIF3A STX16 SCML1 GSE1 RFX3 RBMS3
KIAA1210 CNTN3 LYSMD2 RAB3B COA6 NALCN HEPN1 CYP7A1 SLC25A21 NEFL PJA2 SP4 ARMC2 FBXO25 VEGFA SFXN2 DEFB110 MOB1B SELENOP FAM76A SERPINB7 P2RY14 KCNH5 NMD3 TMEM60
GAD1 PCDHGA7 PLK4 ALG1 IGFBP5 MPHOSPH6 CEACAM1 FAM120AOS MPV17L2 EIF2AK4 LINC02872 CLK2 TAS2R5 THSD7A SLC31A2 APP RAD54B DPYD XCL1 EIF2A SLC38A9 CEBPG DIRAS2 SPC25 NALF1
MCM6 ASTN2 MROH9 KRT6A DARS2 JRKL SFRP4 NRCAM ACO1 CCDC186 AEBP2 ARHGAP42 GPC4 SPMIP4 CPNE3 SYF2 HOXC5 SEMA6D MEGF10 SMARCA1 LURAP1L GRPEL2 NEK7 NUDT10 CNR1
CALCRL PUS10 SLITRK5 DGKB SKP1 NOL4L ZNF264 BCAN AK7 ABCA13 PPP3R1 PRRC2C PPIL1 CISD2 RFK DGKE TMEM119 NUSAP1 RTF2 KLLN WNT11 DRC4 TTLL4 AHR PABPC5
YTHDF3 PHLDB2 FCRL1 ZNF112 PNPLA8 MOSPD1 PDPR NOC3L RNPEP NLGN4Y SOCS3 WDR35 FZD6 PHTF1 MAP4K5 IFT22 ACVR1C MYSM1 IQCJ PCNA ALG2 PER2 CHURC1 TERF1 FLI1
PRSS3 TIMP3 IL5RA GCFC2 KSR2 ENTPD4 PDS5A KDM6A ATL2 MIS18BP1 COXFA4 MAP7D2 STKLD1 ZNF860 SPAG9 UGGT1 VPS13D TM9SF1 TRIM21 WDHD1 C1RL SLC35F3 BLVRA C8orf34 KLHDC7A
ARMC8 SOAT1 MCOLN2 NAPEPLD TM6SF1 CACNA1G CUTC EMP1 ARPP19 GAL3ST4 IL20RA IL20RB EFHC2 ATG16L2 LUZP2 PAICS FLG COG5 BCL10 SPIN4 TRAK2 IFIT2 TAS2R20 AIPL1 KCNIP2
HMGN5 RECQL KIF18A UROD DIABLO AGO3 BMPER C9orf72 CCDC74B HCN1 FYB1 PCP4 C1QTNF9 F8 GPBP1L1 TTC39B TMEM196 PPTC7 TRIM37 CCSER1 CCT3 NHLRC2

Gene set: hsa-miR-3976
Link: http://www.targetscan.org/cgi-bin/targetscan/vert_70/targetscan.cgi?mirg=hsa-miR-3976
